PMC3526371 F1
Homo sapiens, Enrichr library PFOCR Pathways 2023

Study: PMC3526371
Set type: genes read from a pathway figure of a published paper
Resource: https://pfocr.wikipathways.org/

Genes (10):
KRAS, TRAF6, PDK1, LTB, MYD88, RELA, EGFR, RELB, PTEN, TRAF2
